Organism: Homo sapiens
Source: ChEA3 tissue library, cervix
Content: genes co-expressed with the factor in samples of this tissue

Co-expressed genes (300):
TET2, HLA-DQA1, SPATA6L, TTC7B, GPR155, ITK, GLB1L3, REXO1L1P, CATSPERG, USP4, C2orf81, CYB5R4, KLHL6, MAP3K13, HAMP, ZNF788P, ZNF382, FAM221A, TNFRSF9, CRYZL1, NPFFR1, TMEM106A, MYO9A, ARHGAP15, TRIM13,
RUBCN, RABGAP1L, SPIB, ZNF713, ASPA, SLC9A4, USP15, ZNF527, C3orf62, SCAPER, ZNF793, CCL22, SPINK9, ZNF665, P2RX4, CCDC30, LRRC57, USP8, RPS6KA5, ZNF430, EFCAB12, CD22, FGD4, TSSC2, CARD8,
STOML1, SLC7A7, ANKRD44, CDKAL1, MCF2L2, DISP2, SPN, ADAMTSL3, ANKRD12, RP11-346I3.2, DNMT3A, CYP20A1, SCYL3, EPC1, GTF2IRD2, ITGAX, PHACTR3, NAPG, ZPR1, PLEKHA3, ZNG1E, RIT1, RASGRP3, ZNF844, IGSF6,
RP11-44F14.1, EYA3, PHC3, IL2RG, APOBEC3D, USHBP1, SH2D3A, MX2, SDCCAG8, RPL3P4, XPNPEP3, RP11-382D8.5, CTC-281F24.3, ZNG1B, CAPS, ADGRE2, NEDD4L, CEP43, FCER1G, ZNF490, SENP7, LAIR1, KCNJ2, SAG, IAH1,
LRRC69, SLC4A8, NEUROD2, AC069542.1, CLEC4E, RP11-231P20.2, AC090498.1, ALPK1, SERPINB9, SLC16A10, CD4, HLA-DMA, ETFBKMT, PCBD2, TNFRSF1B, CTSS, APOC1, JMJD1C, SERPINA10, ZC3H12D, SIGLEC15, ATAD3C, WDR31, BAZ2B, CCL5,
MYO15A, RPL36A-HNRNPH2, BMPR1B, RNF157, RP11-139K1.2, FCAR, JARID2, ZNF90, SLC11A1, CYBB, KLF8, MTRFR, TYROBP, PGM5P2, LIPG, CD28, FCRL2, C9orf72, HOOK3, CCDC90B, CLEC2D, ITIH5, MAFF, CNOT2, ENTPD1,
HLA-DPA1, PSTPIP1, RAB3IP, MR1, FPR3, SNX22, TFEC, CCNB3P1, LY96, AC073055.2, INO80C, CD86, NMNAT1, MTRNR2L3, EVI2A, RASGEF1B, HIVEP1, LCMT2, NFKBID, RP11-706O15.8, LCP1, CYP4F8, ZNF554, XRN1, SLAMF8,
CD84, ZNF660, PTCHD1, CD58, GPR132, CFLAR, LAT2, ELOC, RCSD1, TSPAN10, SDS, HINFP, ARID4B, CD53, NT5DC3, PIGP, GPR183, ZNF26, CENPC, MAB21L3, RP5-859M6.1, ALG11, AIF1, C1orf54, RP11-1046B16.1,
GPR84, CALCRL, CTB-63M22.1, RAB21, CD300E, GBP4, IZUMO1, LINS1, PNPLA8, PDGFA, SLC24A4, ST8SIA4, CLEC12A, PCDHA5, METTL21A, FAM193A, SLC30A4, TLR10, SINHCAFP3, LIN28A, CNTRL, LILRA6, TMEM130, C9orf85, PTPRE,
SLAMF7, MEFV, PIK3AP1, SOD2, NAIP, HELB, OR7D2, DNAAF1, CLEC4D, ZNF843, CCNH, SPP1, CCDC144A, AHDC1, RP11-307A17.2, SELENOK, RHBG, HAVCR2, PILRA, KMO, BTBD19, TMEM50B, CD74, ZNF556, PABIR3,
AQP9, GLRX, MMP9, CFAP97D1, NCF2, ZNF506, KLRD1, NSRP1, DOCK8, FERMT3, TRIM73, CLEC7A, RP11-809N15.3, HCST, LPXN, RP11-113I24.1, ZNF708, SERPINA1, ACKR2, RGS1, RPL31P11, CYP1A2, LCP2, TNFSF13B, TTC39B,
Z97634.3, IL1RN, LYZ, PLEK, IL7R, TTYH1, HLA-DRA, PTPRC, CYTIP, TSLIG3C, FOXP1, CD48, RASGRP4, PARVG, GIPR, HLA-DRB1, NR1I3, THEMIS2, RABGEF1, TUT7, FBXO27, RUNX3, ARHGDIB, COMMD6, RP11-1348G14.1

Transcription factor: REL (REL proto-oncogene, NF-kB subunit)
